mitochondrial matrix
Xenopus laevis, Gene Ontology annotations

The gel-like material, with considerable fine structure, that lies in the matrix space, or lumen, of a mitochondrion. It contains the enzymes of the tricarboxylic acid cycle and, in some organisms, the enzymes concerned with fatty acid oxidation.

Identifier: GO:0005759
Synonyms: mitochondrial lumen
Parent terms: is a intracellular organelle lumen; part of mitochondrion
Child terms with annotated genes: PAM complex, Tim23 associated import motor (2); gamma DNA polymerase complex (1); mitochondrial ribosome (35); mitochondrial fatty acid beta-oxidation multienzyme complex (2); mitochondrial nucleoid (15)
Aspect: cellular component
Evidence codes: IEA electronic annotation; ISS sequence or structural similarity; NAS non-traceable author statement

Genes annotated directly (4):
- nsun4.S (NOP2/Sun RNA methyltransferase 4 S homeolog): located in, ISS
- polg.L (polymerase (DNA) gamma, catalytic subunit L homeolog): located in, NAS PMID:2600078
- polg2.L (polymerase (DNA directed), gamma 2, accessory subunit L homeolog): located in, NAS PMID:2600078
- pusl1.L (pseudouridine synthase like 1 L homeolog): located in, ISS

Genes annotated directly: located in, IEA (150):
- bckdha.L (branched chain keto acid dehydrogenase E1, alpha polypeptide L homeolog)
- pmpca.L (peptidase (mitochondrial processing) alpha L homeolog)
- mccc1.S (methylcrotonoyl-CoA carboxylase 1 S homeolog)
- ak4.S (adenylate kinase 4 S homeolog)
- hsd17b8.S (hydroxysteroid (17-beta) dehydrogenase 8 S homeolog)
- pdha1.L (pyruvate dehydrogenase E1 alpha 1 subunit L homeolog)
- mettl17.L (methyltransferase like 17 L homeolog)
- spata18a.L (spermatogenesis associated 18a L homeolog)
- gcdh.L (glutaryl-CoA dehydrogenase L homeolog)
- gfm1.L (G elongation factor, mitochondrial 1 L homeolog)
- echs1.L (enoyl-CoA hydratase, short chain, 1, mitochondrial L homeolog)
- hspa9.S (heat shock protein family A (Hsp70) member 9 S homeolog)
- sod2.L (superoxide dismutase 2 L homeolog)
- ppm1k.S (protein phosphatase, Mg2+/Mn2+ dependent 1K S homeolog)
- pde12.S (phosphodiesterase 12 S homeolog)
- flad1.L (flavin adenine dinucleotide synthetase 1 L homeolog)
- poldip2.S (polymerase (DNA-directed), delta interacting protein 2 S homeolog)
- mars2.L (methionyl-tRNA synthetase 2, mitochondrial L homeolog)
- cbr4.L (carbonyl reductase 4 L homeolog)
- nipsnap2.L (nipsnap homolog 2 L homeolog)
- trap1.S (TNF receptor-associated protein 1 S homeolog)
- etfa.L (electron transfer flavoprotein subunit alpha L homeolog)
- abat.L (4-aminobutyrate aminotransferase L homeolog)
- abat.S (4-aminobutyrate aminotransferase S homeolog)
- wars2.S (tryptophanyl tRNA synthetase 2, mitochondrial S homeolog)
- me2.L (malic enzyme 2, NAD(+)-dependent, mitochondrial L homeolog)
- nme4.S (NME/NM23 nucleoside diphosphate kinase 4 S homeolog)
- guf1.L (GTP binding elongation factor GUF1 L homeolog)
- mrm2.S (mitochondrial rRNA methyltransferase 2)
- adprs.L (ADP-ribosylserine hydrolase L homeolog)
- cs.S (citrate synthase S homeolog)
- aldh18a1.L (aldehyde dehydrogenase 18 family member A1 L homeolog)
- acss1.S (acyl-CoA synthetase short chain family member 1 S homeolog)
- rpusd4.L (RNA pseudouridylate synthase domain containing 4 L homeolog)
- pdk1.S (pyruvate dehydrogenase kinase 1 S homeolog)
- mipep.S (mitochondrial intermediate peptidase S homeolog)
- dnaja3.L (DnaJ heat shock protein family (Hsp40) member A3 L homeolog)
- mcat.S (malonyl-CoA-acyl carrier protein transacylase S homeolog)
- pnpt1.S (polyribonucleotide nucleotidyltransferase 1 S homeolog)
- adprs.S (ADP-ribosylserine hydrolase S homeolog)
- dglucy.L (D-glutamate cyclase L homeolog)
- sdhaf2.L (succinate dehydrogenase complex assembly factor 2 L homeolog)
- bckdhb.S (branched chain keto acid dehydrogenase E1, beta polypeptide S homeolog)
- mthfd1l.L (methylenetetrahydrofolate dehydrogenase (NADP+ dependent) 1 like L homeolog)
- bckdk.S (branched chain ketoacid dehydrogenase kinase S homeolog)
- hadh.L (hydroxyacyl-CoA dehydrogenase L homeolog)
- ak3.S (adenylate kinase 3 S homeolog)
- sdhaf2.S (succinate dehydrogenase complex assembly factor 2 S homeolog)
- nipsnap1.L (nipsnap homolog 1 L homeolog)
- acadm.S (acyl-CoA dehydrogenase medium chain S homeolog)
- hagh.L (hydroxyacylglutathione hydrolase L homeolog)
- otc.S (ornithine transcarbamylase S homeolog)
- c1qbp.L (complement component 1, q subcomponent binding protein L homeolog)
- sod2.S (superoxide dismutase 2 S homeolog)
- fars2.L (phenylalanyl-tRNA synthetase 2, mitochondrial L homeolog)
- dlst.S (dihydrolipoamide S-succinyltransferase (E2 component of 2-oxo-glutarate complex) S homeolog)
- ak3.L (adenylate kinase 3 L homeolog)
- aldh4a1.L (aldehyde dehydrogenase 4 family member A1 L homeolog)
- pdpr.L (pyruvate dehydrogenase phosphatase regulatory subunit L homeolog)
- coasy.L (Coenzyme A synthase L homeolog)
- aadat.L (aminoadipate aminotransferase L homeolog)
- c1qbp.S (complement component 1, q subcomponent binding protein S homeolog)
- iars2.L (isoleucyl-tRNA synthetase 2, mitochondrial L homeolog)
- eci1.L (enoyl-CoA delta isomerase 1 L homeolog)
- wars2.L (tryptophanyl tRNA synthetase 2, mitochondrial L homeolog)
- nme4.L (NME/NM23 nucleoside diphosphate kinase 4 L homeolog)
- acss1.L (acyl-CoA synthetase short chain family member 1 L homeolog)
- mthfd2.L (methylenetetrahydrofolate dehydrogenase (NADP+ dependent) 2, methenyltetrahydrofolate cyclohydrolase L homeolog)
- nags.L (N-acetylglutamate synthase L homeolog)
- hspd1.L (heat shock protein family D (Hsp60) member 1 L homeolog)
- rtn4ip1.L (reticulon 4 interacting protein 1 L homeolog)
- bcl2l1.S (BCL2 like 1 S homeolog)
- hspd1.S (heat shock protein family D (Hsp60) member 1 S homeolog)
- tsfm.L (Ts translation elongation factor, mitochondrial L homeolog)
- lonp1.L (lon peptidase 1, mitochondrial L homeolog)
- fdx1.S (ferredoxin 1 S homeolog)
- pmpcb.L (peptidase (mitochondrial processing) beta L homeolog)
- ndufa9.L (NADH:ubiquinone oxidoreductase subunit A9 L homeolog)
- hagh.S (hydroxyacylglutathione hydrolase S homeolog)
- bdh1a.L (3-hydroxybutyrate dehydrogenase, type 1 A L homeolog)
- pdk1.L (pyruvate dehydrogenase kinase 1 L homeolog)
- mettl15.S (methyltransferase 15, mitochondrial 12S rRNA N4-cytidine S homeolog)
- pyroxd2.L (pyridine nucleotide-disulphide oxidoreductase domain 2 L homeolog)
- pdhx.S (pyruvate dehydrogenase complex component X S homeolog)
- got2.S (glutamic-oxaloacetic transaminase 2 S homeolog)
- fdx1l.2.L (ferredoxin 1 like gene 2 L homeolog)
- acadl.L (acyl-CoA dehydrogenase long chain L homeolog)
- star.L (steroidogenic acute regulatory protein L homeolog)
- dbt.S (dihydrolipoamide branched chain transacylase E2 S homeolog)
- pmpca.S (peptidase (mitochondrial processing) alpha S homeolog)
- pcca.L (propionyl-CoA carboxylase subunit alpha L homeolog)
- lyrm7.L (LYR motif containing 7 L homeolog)
- trap1.L (TNF receptor-associated protein 1 L homeolog)
- dbt.L (dihydrolipoamide branched chain transacylase E2 L homeolog)
- trmt5.L (tRNA methyltransferase 5 L homeolog)
- nipsnap1.S (nipsnap homolog 1 S homeolog)
- mrps16.L (mitochondrial ribosomal protein S16 L homeolog)
- fdx2.L (ferredoxin 1-like L homeolog)
- me2.S (malic enzyme 2, NAD(+)-dependent, mitochondrial S homeolog)
- pdpr.S (pyruvate dehydrogenase phosphatase regulatory subunit S homeolog)
- fdx1.L (ferredoxin 1 L homeolog)
- poldip2.L (polymerase (DNA-directed), delta interacting protein 2 L homeolog)
- aadat.S (aminoadipate aminotransferase S homeolog)
- alas2.S (5'-aminolevulinate synthase 2 S homeolog)
- pdk4.L (pyruvate dehydrogenase kinase 4 L homeolog)
- mcat.L (malonyl-CoA-acyl carrier protein transacylase L homeolog)
- spata18a.S (spermatogenesis associated 18a S homeolog)
- pdk4.S (pyruvate dehydrogenase kinase 4 S homeolog)
- dlat.L (dihydrolipoamide S-acetyltransferase L homeolog)
- fpgs.S (folylpolyglutamate synthase S homeolog)
- bckdk.L (branched chain ketoacid dehydrogenase kinase L homeolog)
- ndufa10.S (NADH:ubiquinone oxidoreductase subunit A10 S homeolog)
- etfa.S (electron transfer flavoprotein subunit alpha S homeolog)
- got2.L (glutamic-oxaloacetic transaminase 2 L homeolog)
- mipep.L (mitochondrial intermediate peptidase L homeolog)
- hmgcl.S (3-hydroxy-3-methylglutaryl-CoA lyase S homeolog)
- alas2.L (5'-aminolevulinate synthase 2 L homeolog)
- bckdha.S (branched chain keto acid dehydrogenase E1, alpha polypeptide S homeolog)
- pars2.L (prolyl-tRNA synthetase 2, mitochondrial L homeolog)
- nubpl.L (nucleotide binding protein-like L homeolog)
- top3a.L (DNA topoisomerase III alpha L homeolog)
- ngb.L (neuroglobin L homeolog)
- acadm.L (acyl-CoA dehydrogenase medium chain L homeolog)
- bckdhb.L (branched chain keto acid dehydrogenase E1, beta polypeptide L homeolog)
- ppm1k.L (protein phosphatase, Mg2+/Mn2+ dependent 1K L homeolog)
- etfb.L (electron transfer flavoprotein subunit beta L homeolog)
- mthfd2l.S (methylenetetrahydrofolate dehydrogenase (NADP+ dependent) 2 like S homeolog)
- pdk3.L (pyruvate dehydrogenase kinase 3 L homeolog)
- gfm2.L (G elongation factor, mitochondrial 2 L homeolog)
- eral1.L (Era-like 12S mitochondrial rRNA chaperone 1 L homeolog)
- ndufa10.L (NADH:ubiquinone oxidoreductase subunit A10 L homeolog)
- dlst.L (dihydrolipoamide S-succinyltransferase (E2 component of 2-oxo-glutarate complex) L homeolog)
- acss3.L (acyl-CoA synthetase short chain family member 3 L homeolog)
- casq1.S (calsequestrin 1 S homeolog)
- prodh.L (proline dehydrogenase (oxidase) 1 L homeolog)
- dnaja3.S (DnaJ heat shock protein family (Hsp40) member A3 S homeolog)
- pdha1.S (pyruvate dehydrogenase E1 alpha 1 subunit S homeolog)
- pdhx.L (pyruvate dehydrogenase complex component X L homeolog)
- pmpcb.S (peptidase (mitochondrial processing) beta S homeolog)
- acadsb.L (acyl-CoA dehydrogenase short/branched chain L homeolog)
- pdk3.S (pyruvate dehydrogenase kinase 3 S homeolog)
- sirt4.L (sirtuin 4 L homeolog)
- grpel1.L (GrpE-like 1, mitochondrial L homeolog)
- alas1.S (5'-aminolevulinate synthase 1 S homeolog)
- ak4.L (adenylate kinase 4 L homeolog)
- sardh.L (sarcosine dehydrogenase L homeolog)
- hspa9.L (heat shock protein family A (Hsp70) member 9 L homeolog)
- nipsnap2.S (nipsnap homolog 2 S homeolog)
- mmut.S (methylmalonyl-CoA mutase S homeolog)
- alas1.L (5'-aminolevulinate synthase 1 L homeolog)

Genes annotated directly: located in, ISS; IEA (8):
abhd11.L, cs.L, etfbkmt.S, lactb2.L, ogdhl.L, pitrm1.L, spata18b.S, tbrg4.L

Further genes annotated to more specific terms (53):
- mrps31.S (mitochondrial ribosomal protein S31 S homeolog)
- mrpl41.S (mitochondrial ribosomal protein L41 S homeolog)
- mrps31.L (mitochondrial ribosomal protein S31 L homeolog)
- mrpl48.S (mitochondrial ribosomal protein L48 S homeolog)
- atad3a.S (ATPase family, AAA domain containing 3A S homeolog)
- mrpl47.L (mitochondrial ribosomal protein L47 L homeolog)
- mrpl52.L (mitochondrial ribosomal protein L52 L homeolog)
- twnk.L (twinkle mtDNA helicase L homeolog)
- mrps6.S (mitochondrial ribosomal protein S6 S homeolog)
- mrps18c.S (mitochondrial ribosomal protein S18C S homeolog)
- mrpl24.L (mitochondrial ribosomal protein L24 L homeolog)
- mrps17.L (mitochondrial ribosomal protein S17 L homeolog)
- mrps26.L (mitochondrial ribosomal protein S26 L homeolog)
- hadha.L (hydroxyacyl-CoA dehydrogenase trifunctional multienzyme complex subunit alpha L homeolog)
- dhx30.L (DEAH-box helicase 30 L homeolog)
- chchd1.L (coiled-coil-helix-coiled-coil-helix domain containing 1 L homeolog)
- uqcc2.S (ubiquinol-cytochrome c reductase complex assembly factor 2 S homeolog)
- mrpl55.L (mitochondrial ribosomal protein L55 L homeolog)
- mrps11.L (mitochondrial ribosomal protein S11 L homeolog)
- mrpl57.S (mitochondrial ribosomal protein L57 S homeolog)
- atad3a.L (ATPase family, AAA domain containing 3A L homeolog)
- mrpl51.L (mitochondrial ribosomal protein L51 L homeolog)
- tefm.L (transcription elongation factor, mitochondrial L homeolog)
- mrpl15.L (mitochondrial ribosomal protein L15 L homeolog)
- mrpl28.L (mitochondrial ribosomal protein L28 L homeolog)
- ssbp1.L (single-stranded DNA binding protein 1, mitochondrial L homeolog)
- mrps5.L (mitochondrial ribosomal protein S5 L homeolog)
- hadha.S (hydroxyacyl-CoA dehydrogenase trifunctional multienzyme complex subunit alpha S homeolog)
- mrpl41.L (mitochondrial ribosomal protein L41 L homeolog)
- mrps15.L (mitochondrial ribosomal protein S15 L homeolog)
- mrps27.L (mitochondrial ribosomal protein S27 L homeolog)
- mrps18b.L (mitochondrial ribosomal protein S18B L homeolog)
- pam16.L (presequence translocase associated motor 16 L homeolog)
- mrpl20.L (mitochondrial ribosomal protein L20 L homeolog)
- uqcc2.L (ubiquinol-cytochrome c reductase complex assembly factor 2 L homeolog)
- ssbp1.S (single-stranded DNA binding protein 1, mitochondrial S homeolog)
- mrpl40.S (mitochondrial ribosomal protein L40 S homeolog)
- mrps18c.L (mitochondrial ribosomal protein S18C L homeolog)
- mrps12.S (mitochondrial ribosomal protein S12 S homeolog)
- tfam.L (transcription factor A, mitochondrial L homeolog)
- supv3l1.S (Suv3 like RNA helicase S homeolog)
- mrps18b.S (mitochondrial ribosomal protein S18B S homeolog)
- mrps2.L (mitochondrial ribosomal protein S2 L homeolog)
- mrpl45.L (mitochondrial ribosomal protein L45 L homeolog)
- clpx.L (caseinolytic mitochondrial matrix peptidase chaperone subunit X L homeolog)
- mrps7.L (mitochondrial ribosomal protein S7 L homeolog)
- clpx.S (caseinolytic mitochondrial matrix peptidase chaperone subunit X S homeolog)
- mrps2.S (mitochondrial ribosomal protein S2 S homeolog)
- dhx30.S (DEAH-box helicase 30 S homeolog)
- mrps12.L (mitochondrial ribosomal protein S12 L homeolog)
- pam16.S (presequence translocase associated motor 16 S homeolog)
- mrpl52.S (mitochondrial ribosomal protein L52 S homeolog)
- mrps24.S (mitochondrial ribosomal protein S24 S homeolog)
